CRYBA2 (Homo sapiens): relations recorded in MSigDB transcription factor motif sets

CRYBA2 has its expression controlled by BACH2; JUN; NFE2; NFE2L2; PAX4; REST.